# N-acetylglucosamine-1-phosphodiester alpha-N-acetylglucosaminidase activity

Organism: Danio rerio
Source: Gene Ontology annotations
Aspect: molecular function
Evidence codes: IEA electronic annotation

Catalysis of the reaction: glycoprotein N-acetyl-D-glucosaminyl-phospho-D-mannose + H2O = N-acetyl-D-glucosamine + glycoprotein phospho-D-mannose.

Genes annotated directly (1):
- nagpa (N-acetylglucosamine-1-phosphodiester alpha-N-acetylglucosaminidase): enables, IEA

Identifier: GO:0003944
Parent terms: is a hexosaminidase activity
